Organism: Sus scrofa
Source: Gene Ontology annotations
Aspect: biological process
Evidence codes: IBA biological aspect of ancestor; IEA electronic annotation

Genes annotated directly (2):
- HYAL2 (hyaluronidase 2): involved in, IEA
- MACIR (macrophage immunometabolism regulator): involved in, IBA

GO term: negative regulation of fibroblast migration
Any process that decreases the rate, frequency or extent of fibroblast cell migration. Fibroblast cell migration is accomplished by extension and retraction of a pseudopodium.
Identifier: GO:0010764
Synonyms: negative regulation of fibroblast cell migration
Parent terms: is a regulation of fibroblast migration; is a negative regulation of cell migration
Regulates: negatively regulates fibroblast migration
